GO term: transferase activity, transferring nitrogenous groups
Species: Escherichia coli K-12
Database: Gene Ontology annotations
Description: Catalysis of the transfer of a nitrogenous group from one compound (donor) to another (acceptor).
Identifier: GO:0016769
Parent terms: is a transferase activity
Child terms with annotated genes: transaminase activity (23); pyridoxine 5'-phosphate synthase activity (1)
Aspect: molecular function
Evidence codes: IEA electronic annotation

Genes annotated directly (1):
- pdxJ (pyridoxine 5'-phosphate synthase): enables, IEA

Further genes annotated to more specific terms (23):
- alaA (glutamate--pyruvate aminotransferase AlaA)
- alaC (glutamate--pyruvate aminotransferase AlaC)
- argD (N-acetylornithine aminotransferase/N-succinyldiaminopimelate aminotransferase)
- arnB (UDP-4-amino-4-deoxy-L-arabinose aminotransferase)
- aspC (aspartate aminotransferase)
- astC (succinylornithine transaminase)
- avtA (valine--pyruvate aminotransferase)
- bioA (adenosylmethionine-8-amino-7-oxononanoate aminotransferase)
- frlB (fructoselysine 6-phosphate deglycase)
- gabT (4-aminobutyrate aminotransferase GabT)
- glmS (L-glutamine--D-fructose-6-phosphate aminotransferase)
- hisC (histidinol-phosphate aminotransferase)
- ilvE (branched-chain-amino-acid aminotransferase)
- pabA (aminodeoxychorismate synthase subunit 2)
- pabB (aminodeoxychorismate synthase subunit 1)
- patA (putrescine aminotransferase)
- puuE (4-aminobutyrate aminotransferase PuuE)
- serC (phosphoserine/phosphohydroxythreonine aminotransferase)
- tyrB (tyrosine aminotransferase)
- wecE (dTDP-4-dehydro-6-deoxy-D-glucose transaminase)
- ybdL (methionine transaminase)
- ydcR (fused putative DNA-binding transcriptional regulator/putative aminotransferase YdcR)
- yjiR (fused putative DNA-binding transcriptional regulator/putative aminotransferase YjiR)
